Organism: Drosophila melanogaster
Source: Alliance of Genome Resources curated wild-type expression

Genes expressed here (1):
- Dll (Distal-less): (embryonic stage 17, immunohistochemistry) PMID:26472170; (embryonic stage 13, immunohistochemistry) PMID:26472170; 6 more

Structure: larval brain A-subperineurial glial cell
Any larval A-subperineurial glial cell (FBbt:00001259) that is part of some larval brain (FBbt:00001920).
Identifier: FBbt:00001260
Synonyms: A-subperineurial glial cell (supraesophageal); larval supraesophageal A-subperineurial cell
Parent terms: is a larval A-subperineurial glial cell; part of larval brain
